sperm fertility defective
Caenorhabditis elegans, WormBase phenotype annotations

Any perturbation that renders sperm incompetent at fertilizing an oocyte.

Identifier: WBPhenotype:0002440
Parent terms: is a fertility reduced
Child terms with annotated genes: hermaphrodite sperm fertilization defective (19)

Genes whose perturbation gives this phenotype (2):
- spe-41 (Transient receptor ion channel domain-containing protein): (allele) WBPaper00006041
- spe-45 (Ig-like domain-containing protein): (allele) WBPaper00048994

Further genes annotated to more specific terms (19):
- C06H2.7 (F-box domain-containing protein)
- C17D12.19
- eri-3 (Reverse transcriptase domain-containing protein)
- fat-2 (Delta(12) fatty acid desaturase fat-2;Fatty acid desaturase)
- fat-3 (Delta(6)-fatty-acid desaturase fat-3;Fatty acid desaturase domain-containing protein)
- fer-1 (C2 domain-containing protein;Sperm vesicle fusion protein fer-1)
- fer-6
- fer-7
- folt-1 (Folate transporter 1)
- mib-1 (RING-type domain-containing protein)
- rad-8 (Reticulon-4-interacting protein 1, mitochondrial)
- rme-2 (EGF-like domain-containing protein)
- rpn-12 (26S proteasome non-ATPase regulatory subunit 8)
- rrf-3 (RNA-directed RNA polymerase)
- spe-12 (uncharacterized protein)
- spe-13
- spe-27 (Spermatocyte protein spe-27)
- spe-9 (Sperm transmembrane protein 9)
- uba-1 (E1 ubiquitin-activating enzyme)
